Compound: WAY-306944
Species: Homo sapiens
Database: Probes & Drugs

Targets (7):
- TGR: biochemical pActivity 4.3
- MAPT (microtubule associated protein tau): biochemical pActivity 4.7
- GAA (alpha glucosidase): biochemical pActivity 4.6
- ALDH1A1 (aldehyde dehydrogenase 1 family member A1): biochemical pActivity 4.9
- SMN1 (survival of motor neuron 1, telomeric): biochemical pActivity 4.55
- HTT (huntingtin): biochemical pActivity 4.75
- KDM4E (lysine demethylase 4E): biochemical pActivity 5.1
